Renal glomerular fibrosis
Homo sapiens, Enrichr library DisGeNET

Set type: genes associated with a disease
Resource: https://www.disgenet.org

Genes (19):
- SDHD (succinate dehydrogenase complex subunit D)
- TMEM127 (transmembrane protein 127)
- SDHAF2 (succinate dehydrogenase complex assembly factor 2)
- MUC1 (mucin 1, cell surface associated)
- ELP1 (elongator acetyltransferase complex subunit 1)
- CLCN5 (Cl-/H+ antiporter 5)
- ITGB4 (integrin subunit beta 4)
- SDHB (succinate dehydrogenase complex iron sulfur subunit B)
- SDHA (succinate dehydrogenase complex flavoprotein subunit A)
- PLEC (plectin)
- FH (fumarate hydratase)
- KIF1B (kinesin family member 1B)
- VHL (von Hippel-Lindau tumor suppressor)
- MDH2 (malate dehydrogenase 2)
- RET (ret proto-oncogene)
- MAX (MYC associated transcriptional regulator X)
- COQ2 (coenzyme Q2, polyprenyltransferase)
- FAH (fumarylacetoacetate hydrolase)
- SDHC (succinate dehydrogenase complex subunit C)
